# GO0035257 nuclear hormone receptor binding

Organism: Mus musculus
Source: miEAA, miRWalk GO mature

microRNAs (13):
mmu-miR-124-3p, mmu-miR-146a-5p, mmu-miR-17-5p, mmu-miR-200a-3p, mmu-miR-210-3p, mmu-miR-297a-5p, mmu-miR-324-3p, mmu-miR-33-5p, mmu-miR-346-5p, mmu-miR-34b-5p, mmu-miR-362-5p, mmu-miR-758-3p, mmu-miR-9-5p
